# paranoid schizophrenia

Organism: Homo sapiens
Source: Alliance of Genome Resources disease annotations
Evidence codes: IAGP association of genotype and phenotype

A schizophrenia characterized by delusions or auditory hallucinations of persecution or being plotted against without thought disorder, disorganized behavior, or affective flattening.

Associated genes (3):
- HSPA1A (heat shock protein family A (Hsp70) member 1A): implicated, IAGP PMID:23893339
- KCNN3 (potassium calcium-activated channel subfamily N member 3): implicated, IAGP PMID:12007452
- PAX6 (paired box 6): implicated, IAGP PMID:10376119

Identifier: DOID:1229
Synonyms: chronic paranoid schizophrenia; paranoid schizophrenias; paranoid type schizophrenia; paranoid type schizophrenia subchronic state; paraphrenia - late; paraphrenic schizophrenia
Parent terms: is a schizophrenia
